glial limiting end-foot
Gallus gallus, Gene Ontology annotations

Terminal process of astrocyte that extends to the surface of the central nervous system. Together, glial limiting end-feet form the glial limiting membrane or glia limitans.

Identifier: GO:0097451
Synonyms: glial limiting endfoot
Parent terms: is a astrocyte end-foot
Aspect: cellular component
Evidence codes: IEA electronic annotation

Genes annotated directly (1):
- ADGRG1 (adhesion G protein-coupled receptor G1): located in, IEA
